# Highly expressed in Keratinocyte

Organism: Rattus norvegicus
Source: miEAA, Cellular miRNAome Highly expressed mature

microRNAs (11):
rno-let-7c-5p rno-let-7f-5p rno-miR-10b-5p rno-miR-148a-3p rno-miR-181a-5p rno-miR-203a-3p rno-miR-205 rno-miR-21-5p rno-miR-22-3p rno-miR-27a-3p rno-miR-92a-3p
